Organism: Homo sapiens
Source: Enrichr library Rummagene kinases
Set type: gene sets mined from supplementary tables of open-access papers
Resource: https://rummagene.com/

Genes (186):
ANO4, SPATA13, MET, APOL1, LGI4, KAZALD1, SRSF10, EFS, RARRES2, MICALL1, GPC1, KLHL31, GABRA5, C7, SAA1, ISM1, HNRNPA2B1, LBHD1, EPHX2, ACTG2, F3, CRISPLD2, ZDHHC20, SEMA3D, SLC7A13,
ENC1, CYP7B1, RPA2, PCMTD2, FOXC2, CERS4, CD38, RNPEP, MBNL2, FRAS1, IL6, AVPR1A, FAM111A, SCN3A, NCKAP5, HSPB7, MOXD1, GNG11, HOPX, TTC14, TRIOBP, SFRP4, TMEM119, AKAP9, H1-3,
SMPDL3A, IER3IP1, SLC35A3, TRIL, MYCL, MTUS1, MAF, RGCC, SIPA1L1, RUNX1T1, HTRA4, PFKL, CD40, ACAN, PNMA8B, ENPP5, IGSF10, SNRPE, TERF1, OLFML1, SCUBE3, SLCO4C1, POPDC3, ADGRD1, SLC24A3,
SLC7A2, B4GALT6, PLXDC2, SCN9A, HSPB6, CDKN1A, SPOCD1, SFRP2, MYCLP1, SEPTIN9, ZNF423, MALT1, GPRC5C, RGS20, FMO1, OLFM2, ADAM33, COL12A1, CLEC3B, IL17RE, APOB, ENPP4, DYNC1I1, SRGN, L3MBTL1,
LRRC4C, GPM6B, FZD3, AR, SCRN2, GABRE, NTN4, ANGPT4, TRIM63, CEMIP, FAM171A2, RGS19, LEP, DNASE1L1, RAMP1, CRYAB, GLYCTK, APOL2, ZRANB2, IGF2BP3, LIN7A, HAPLN1, TLR3, HIGD1A, ELMO1,
TGFBR1, DUSP1, OSTN, DUSP2, PABPN1, CYP19A1, HNRNPA3, AGFG2, PCDH9, STMN2, PI15, ACVR2A, TMEM243, GDI1, ABCB5, TMEM165, TMED7-TICAM2, GSN, CEP290, SLC16A12, TSPO, KCNAB1, ZNF521, PYGB, LRFN4,
TRIM71, GRB14, MYH2, PSPH, XRCC1, SAA2, TAFA2, GLIS1, EGFL6, TSPAN1, TPM2, WDR41, POSTN, ANK3, SAMTOR, IL33R, IGF1, COL7A1, ETS2, N4BP2, DAB1, ITGA3, LRRC58, TMEM168, STON2,
IGF2BP1, IL17RC, NHLH1, SDK1, RASL11A, TMED7, TBC1D1, CD151, EPHB3, KIT, TCF21

Gene list: PMC6308911-mmc2.xlsx-IR only-Unnamed 3 INSR
Study: PMC6308911
